# Casc4

Organism: Mus musculus
Source: miEAA, miRTarBase mature

microRNAs (21):
mmu-miR-1191a mmu-miR-17-5p mmu-miR-190a-5p mmu-miR-24-3p mmu-miR-3071-5p mmu-miR-3097-3p mmu-miR-329-3p mmu-miR-344d-3p mmu-miR-344e-3p mmu-miR-3473d mmu-miR-362-3p mmu-miR-410-3p mmu-miR-466d-5p mmu-miR-466i-5p mmu-miR-466k mmu-miR-466l-5p mmu-miR-5119 mmu-miR-5123 mmu-miR-674-5p mmu-miR-717 mmu-miR-758-3p
